microRNA set: mesoderm morphogenesis
Species: Mus musculus
Database: miEAA, miRPathDB GO Biological process mature

microRNAs (1):
- mmu-miR-16-5p
